# RGDS peptide

Organism: Homo sapiens
Source: Probes & Drugs

Targets (5):
- ITGA2 (integrin subunit alpha 2): biochemical pActivity 4.89
- ITGA2B (integrin subunit alpha 2b): biochemical pActivity 4.69; cellular pActivity 5.05
- ITGA5 (integrin subunit alpha 5): biochemical pActivity 5.66
- ITGB1 (integrin subunit beta 1): biochemical pActivity 5.66
- ITGB3 (integrin subunit beta 3): biochemical pActivity 4.69; cellular pActivity 5.05
